Organism: Caenorhabditis elegans
Source: Gene Ontology annotations
Aspect: molecular function
Evidence codes: IBA biological aspect of ancestor

Genes annotated directly: enables, IBA (4):
smf-1, smf-2, smf-3, Y54F10AL.1

Further genes annotated to more specific terms (1):
- pmr-1 (Calcium-transporting ATPase)

GO term: manganese ion transmembrane transporter activity
Enables the transfer of manganese (Mn) ions from one side of a membrane to the other.
Identifier: GO:0005384
Parent terms: is a transition metal ion transmembrane transporter activity
Child terms with annotated genes: P-type manganese transporter activity (1)
